Sylvirana spinulosa: curated Gene Ontology annotations
Source: UniProt-GOA
Evidence codes: EXP inferred from experiment; IDA direct assay

defense response to Gram-negative bacterium (biological process, GO:0050829)
- E7EKH6 (Brevinin-2SN3): involved in, IDA in interaction with taxon 287 PMID:24055160; involved in, IDA in interaction with taxon 573 PMID:24055160; involved in, IDA in interaction with taxon 550 PMID:24055160
- E7EKI0 (Esculentin-2SN1): NOT involved in, IDA in interaction with taxon 287 PMID:24055160; NOT involved in, IDA in interaction with taxon 573 PMID:24055160; involved in, IDA in interaction with taxon 550 PMID:24055160
- E7EKM1 (Temporin-SN4): NOT involved in, IDA in interaction with taxon 287 PMID:24055160; NOT involved in, IDA in interaction with taxon 573 PMID:24055160; NOT involved in, IDA in interaction with taxon 550 PMID:24055160
- E7EKJ7 (Temporin-SN3): NOT involved in, IDA in interaction with taxon 287 PMID:24055160; NOT involved in, IDA in interaction with taxon 573 PMID:24055160; involved in, IDA in interaction with taxon 550 PMID:24055160
- E7EKI9 (Ranatuerin-2SN1): NOT involved in, IDA in interaction with taxon 287 PMID:24055160; NOT involved in, IDA in interaction with taxon 573 PMID:24055160; NOT involved in, IDA in interaction with taxon 550 PMID:24055160
- E7EKH2 (Brevinin-1SN2): involved in, IDA in interaction with taxon 287 PMID:24055160; involved in, IDA in interaction with taxon 573 PMID:24055160; involved in, IDA in interaction with taxon 550 PMID:24055160
- E7EKH7 (Brevinin-2SN4): involved in, IDA in interaction with taxon 287 PMID:24055160; involved in, IDA in interaction with taxon 573 PMID:24055160; involved in, IDA in interaction with taxon 550 PMID:24055160
- E7EKH4 (Brevinin-2SN2): NOT involved in, IDA in interaction with taxon 287 PMID:24055160; NOT involved in, IDA in interaction with taxon 573 PMID:24055160; involved in, IDA in interaction with taxon 550 PMID:24055160
- E7EKH3 (Brevinin-2SN1): NOT involved in, IDA in interaction with taxon 287 PMID:24055160; NOT involved in, IDA in interaction with taxon 573 PMID:24055160; involved in, IDA in interaction with taxon 550 PMID:24055160
- E7EKH5 (Brevinin-2SN2): NOT involved in, IDA in interaction with taxon 287 PMID:24055160; NOT involved in, IDA in interaction with taxon 573 PMID:24055160; involved in, IDA in interaction with taxon 550 PMID:24055160
- E7EKH1 (Brevinin-1SN1): involved in, IDA in interaction with taxon 550 PMID:24055160; involved in, IDA in interaction with taxon 180588 PMID:24055160; NOT involved in, IDA in interaction with taxon 287 PMID:24055160
- E7EKJ5 (Temporin-SN1): NOT involved in, IDA in interaction with taxon 287 PMID:24055160; NOT involved in, IDA in interaction with taxon 573 PMID:24055160; NOT involved in, IDA in interaction with taxon 550 PMID:24055160
- E7EKJ6 (Temporin-SN2): involved in, IDA in interaction with taxon 287 PMID:24055160; NOT involved in, IDA in interaction with taxon 573 PMID:24055160; NOT involved in, IDA in interaction with taxon 550 PMID:24055160

defense response to Gram-positive bacterium (biological process, GO:0050830)
- E7EKH6: involved in, IDA in interaction with taxon 1280 PMID:24055160; involved in, IDA in interaction with taxon 1352 PMID:24055160; involved in, IDA in interaction with taxon 1351 PMID:24055160
- E7EKI0: involved in, IDA in interaction with taxon 1280 PMID:24055160; involved in, IDA in interaction with taxon 1352 PMID:24055160; involved in, IDA in interaction with taxon 1351 PMID:24055160
- E7EKM1: involved in, IDA in interaction with taxon 1280 PMID:24055160; NOT involved in, IDA in interaction with taxon 1352 PMID:24055160; involved in, IDA in interaction with taxon 1351 PMID:24055160
- E7EKJ7: involved in, IDA in interaction with taxon 1280 PMID:24055160; NOT involved in, IDA in interaction with taxon 1352 PMID:24055160; involved in, IDA in interaction with taxon 1351 PMID:24055160
- E7EKI9: NOT involved in, IDA in interaction with taxon 1280 PMID:24055160; NOT involved in, IDA in interaction with taxon 1352 PMID:24055160; NOT involved in, IDA in interaction with taxon 1351 PMID:24055160
- E7EKH2: involved in, IDA in interaction with taxon 1280 PMID:24055160; involved in, IDA in interaction with taxon 1352 PMID:24055160; involved in, IDA in interaction with taxon 1351 PMID:24055160
- E7EKH7: involved in, IDA in interaction with taxon 1280 PMID:24055160; involved in, IDA in interaction with taxon 1352 PMID:24055160; involved in, IDA in interaction with taxon 1351 PMID:24055160
- E7EKH4: involved in, IDA in interaction with taxon 1280 PMID:24055160; involved in, IDA in interaction with taxon 1352 PMID:24055160; involved in, IDA in interaction with taxon 1351 PMID:24055160
- E7EKH3: involved in, IDA in interaction with taxon 1280 PMID:24055160; involved in, IDA in interaction with taxon 1352 PMID:24055160; involved in, IDA in interaction with taxon 1351 PMID:24055160
- E7EKH5: involved in, IDA in interaction with taxon 1280 PMID:24055160; involved in, IDA in interaction with taxon 1352 PMID:24055160; involved in, IDA in interaction with taxon 1351 PMID:24055160
- E7EKH1: involved in, IDA in interaction with taxon 1280 PMID:24055160; involved in, IDA in interaction with taxon 1352 PMID:24055160; involved in, IDA in interaction with taxon 1351 PMID:24055160
- E7EKJ5: involved in, IDA in interaction with taxon 1280 PMID:24055160; NOT involved in, IDA in interaction with taxon 1352 PMID:24055160; involved in, IDA in interaction with taxon 1351 PMID:24055160
- E7EKJ6: involved in, IDA in interaction with taxon 1280 PMID:24055160; NOT involved in, IDA in interaction with taxon 1352 PMID:24055160; involved in, IDA in interaction with taxon 1351 PMID:24055160

defense response to fungus (biological process, GO:0050832)
- E7EKH6: involved in, IDA in interaction with taxon 5478 PMID:24055160; NOT involved in, IDA in interaction with taxon 5476 PMID:24055160
- E7EKI0: NOT involved in, IDA in interaction with taxon 5478 PMID:24055160; NOT involved in, IDA in interaction with taxon 5476 PMID:24055160
- E7EKM1: involved in, IDA in interaction with taxon 5478 PMID:24055160; NOT involved in, IDA in interaction with taxon 5476 PMID:24055160
- E7EKJ7: involved in, IDA in interaction with taxon 5478 PMID:24055160; NOT involved in, IDA in interaction with taxon 5476 PMID:24055160
- E7EKI9: NOT involved in, IDA in interaction with taxon 5478 PMID:24055160; NOT involved in, IDA in interaction with taxon 5476 PMID:24055160
- E7EKH2: involved in, IDA in interaction with taxon 5478 PMID:24055160; involved in, IDA in interaction with taxon 5476 PMID:24055160
- E7EKH7: NOT involved in, IDA in interaction with taxon 5478 PMID:24055160; NOT involved in, IDA in interaction with taxon 5476 PMID:24055160
- E7EKH4: involved in, IDA in interaction with taxon 5478 PMID:24055160; NOT involved in, IDA in interaction with taxon 5476 PMID:24055160
- E7EKH3: involved in, IDA in interaction with taxon 5478 PMID:24055160; NOT involved in, IDA in interaction with taxon 5476 PMID:24055160
- E7EKH5: involved in, IDA in interaction with taxon 5478 PMID:24055160; NOT involved in, IDA in interaction with taxon 5476 PMID:24055160
- E7EKH1: NOT involved in, IDA in interaction with taxon 5476 PMID:24055160; involved in, IDA in interaction with taxon 5478 PMID:24055160
- E7EKJ5: NOT involved in, IDA in interaction with taxon 5478 PMID:24055160; NOT involved in, IDA in interaction with taxon 5476 PMID:24055160
- E7EKJ6: involved in, IDA in interaction with taxon 5478 PMID:24055160; NOT involved in, IDA in interaction with taxon 5476 PMID:24055160

hemolysis in another organism (biological process, GO:0044179)
- E7EKH6: involved in, IDA PMID:24055160
- E7EKI0: involved in, IDA PMID:24055160
- E7EKM1: involved in, IDA PMID:24055160
- E7EKI9: involved in, IDA PMID:24055160
- E7EKH2: involved in, IDA PMID:24055160
- E7EKH7: involved in, IDA PMID:24055160
- E7EKH4: involved in, IDA PMID:24055160
- E7EKH3: involved in, IDA PMID:24055160
- E7EKH5: involved in, IDA PMID:24055160
- E7EKH1: involved in, IDA PMID:24055160
- E7EKJ5: involved in, IDA PMID:24055160

extracellular region (cellular component, GO:0005576)
- E7EKI0: located in, EXP PMID:24055160
